# Metabolism of Angiotensinogen to Angiotensins

Organism: Homo sapiens
Source: Harmonizome dataset Reactome Pathways 2024
Set type: pathway
Association: protein-pathway associations from curated pathways
Measurement: association by literature curation

Genes (17):
- ACE (angiotensin I converting enzyme)
- ACE2 (angiotensin converting enzyme 2)
- AGT (angiotensinogen)
- ANPEP (alanyl aminopeptidase, membrane)
- ATP6AP2 (ATPase H+ transporting accessory protein 2)
- CES1 (carboxylesterase 1)
- CMA1 (chymase 1)
- CPA3 (carboxypeptidase A3)
- CPB1 (carboxypeptidase B1)
- CPB2 (carboxypeptidase B2)
- CTSD (cathepsin D)
- CTSG (cathepsin G)
- CTSZ (cathepsin Z)
- ENPEP (glutamyl aminopeptidase)
- GZMH (granzyme H)
- MME (membrane metalloendopeptidase)
- REN (renin)

Link: https://reactome.org/PathwayBrowser/#/R-HSA-2022377
